Organism: Rattus norvegicus
Source: Gene Ontology annotations
Aspect: biological process
Evidence codes: IDA direct assay; IMP mutant phenotype; ISO sequence orthology

Genes annotated directly (2):
- Fgf12 (fibroblast growth factor 12): involved in, IDA PMID:12401812
- Hcn1 (hyperpolarization-activated cyclic nucleotide-gated potassium channel 1): involved in, IMP PMID:30408474

Genes annotated directly: involved in, ISO (4):
Agt, Kcnma1, Trpc1, Trpv4

GO term: positive regulation of membrane hyperpolarization
Any process that activates or increases the frequency, rate or extent of membrane hyperpolarization.
Identifier: GO:1902632
Synonyms: up regulation of membrane hyperpolarization; up-regulation of membrane hyperpolarization; upregulation of membrane hyperpolarization
Parent terms: is a positive regulation of biological process; is a regulation of membrane hyperpolarization
Regulates: positively regulates membrane hyperpolarization
